premature ovarian failure 14
Homo sapiens, GenCC gene-disease validity submissions

Identifier: MONDO:0044777

Genes (1):
- GDF9 (growth differentiation factor 9): limited (autosomal dominant, Ambry Genetics); strong (autosomal recessive, Labcorp Genetics (formerly Invitae)) PMID:29044499 PMID:30406445; strong (autosomal recessive, PanelApp Australia) PMID:8849725 PMID:29044499
